# ZNF770 (zinc finger protein 770) (part 2 of 3)

Organism: Homo sapiens
Source: GTRD 20.06
Method: at least one ChIP-seq meta-cluster of the factor in the promoter, -1000 to +100 bp from the transcription start site

Bound genes, continued:
ENSG00000255207, ENSG00000255236, ENSG00000255439, ENSG00000255507, ENSG00000255508, ENSG00000255517, ENSG00000255568, ENSG00000255730, ENSG00000255966, ENSG00000256155, ENSG00000256176, ENSG00000256206, ENSG00000256248, ENSG00000256351, ENSG00000256514, ENSG00000256566, ENSG00000256594, ENSG00000256664, ENSG00000256825, ENSG00000256861, ENSG00000256943, ENSG00000257074, ENSG00000257345, ENSG00000257379, ENSG00000257489,
ENSG00000257520, ENSG00000257570, ENSG00000257718, ENSG00000257818, ENSG00000257839, ENSG00000257921, ENSG00000257989, ENSG00000258017, ENSG00000258072, ENSG00000258077, ENSG00000258101, ENSG00000258325, ENSG00000258384, ENSG00000258457, ENSG00000258462, ENSG00000258465, ENSG00000258504, ENSG00000258539, ENSG00000258542, ENSG00000258569, ENSG00000258595, ENSG00000258633, ENSG00000258658, ENSG00000258665, ENSG00000258666,
ENSG00000258691, ENSG00000258704, ENSG00000258854, ENSG00000258881, ENSG00000258915, ENSG00000258957, ENSG00000258989, ENSG00000259053, ENSG00000259132, ENSG00000259215, ENSG00000259242, ENSG00000259251, ENSG00000259285, ENSG00000259347, ENSG00000259357, ENSG00000259424, ENSG00000259457, ENSG00000259505, ENSG00000259521, ENSG00000259522, ENSG00000259564, ENSG00000259577, ENSG00000259595, ENSG00000259621, ENSG00000259637,
ENSG00000259712, ENSG00000259784, ENSG00000259839, ENSG00000259843, ENSG00000259867, ENSG00000259943, ENSG00000259953, ENSG00000259983, ENSG00000260000, ENSG00000260007, ENSG00000260018, ENSG00000260031, ENSG00000260051, ENSG00000260081, ENSG00000260093, ENSG00000260101, ENSG00000260123, ENSG00000260173, ENSG00000260209, ENSG00000260233, ENSG00000260282, ENSG00000260340, ENSG00000260395, ENSG00000260410, ENSG00000260430,
ENSG00000260451, ENSG00000260565, ENSG00000260622, ENSG00000260643, ENSG00000260714, ENSG00000260729, ENSG00000260742, ENSG00000260769, ENSG00000260778, ENSG00000260874, ENSG00000260924, ENSG00000260991, ENSG00000260992, ENSG00000261071, ENSG00000261147, ENSG00000261281, ENSG00000261317, ENSG00000261348, ENSG00000261395, ENSG00000261423, ENSG00000261427, ENSG00000261549, ENSG00000261553, ENSG00000261606, ENSG00000261717,
ENSG00000261725, ENSG00000261793, ENSG00000261804, ENSG00000261886, ENSG00000262001, ENSG00000262099, ENSG00000262560, ENSG00000262583, ENSG00000262633, ENSG00000262681, ENSG00000262831, ENSG00000262962, ENSG00000263020, ENSG00000263082, ENSG00000263154, ENSG00000263179, ENSG00000263212, ENSG00000263219, ENSG00000263293, ENSG00000263307, ENSG00000263370, ENSG00000263585, ENSG00000263809, ENSG00000263870, ENSG00000263917,
ENSG00000263963, ENSG00000264058, ENSG00000264070, ENSG00000264148, ENSG00000264187, ENSG00000264300, ENSG00000264538, ENSG00000264714, ENSG00000264772, ENSG00000264834, ENSG00000264920, ENSG00000265008, ENSG00000265028, ENSG00000265031, ENSG00000265179, ENSG00000265262, ENSG00000265313, ENSG00000265342, ENSG00000265451, ENSG00000265460, ENSG00000265815, ENSG00000266013, ENSG00000266048, ENSG00000266283, ENSG00000266288,
ENSG00000266397, ENSG00000266575, ENSG00000266865, ENSG00000266904, ENSG00000266953, ENSG00000266989, ENSG00000266994, ENSG00000267002, ENSG00000267005, ENSG00000267022, ENSG00000267084, ENSG00000267144, ENSG00000267147, ENSG00000267168, ENSG00000267191, ENSG00000267261, ENSG00000267278, ENSG00000267280, ENSG00000267299, ENSG00000267317, ENSG00000267333, ENSG00000267415, ENSG00000267416, ENSG00000267422, ENSG00000267475,
ENSG00000267477, ENSG00000267480, ENSG00000267484, ENSG00000267512, ENSG00000267519, ENSG00000267561, ENSG00000267581, ENSG00000267582, ENSG00000267618, ENSG00000267629, ENSG00000267653, ENSG00000267736, ENSG00000267760, ENSG00000267773, ENSG00000267778, ENSG00000267786, ENSG00000267799, ENSG00000267827, ENSG00000267986, ENSG00000268061, ENSG00000268133, ENSG00000268173, ENSG00000268643, ENSG00000268742, ENSG00000268750,
ENSG00000268858, ENSG00000268870, ENSG00000269014, ENSG00000269026, ENSG00000269054, ENSG00000269107, ENSG00000269145, ENSG00000269172, ENSG00000269181, ENSG00000269243, ENSG00000269516, ENSG00000269954, ENSG00000269961, ENSG00000270084, ENSG00000270090, ENSG00000270189, ENSG00000270324, ENSG00000270381, ENSG00000270504, ENSG00000270542, ENSG00000270558, ENSG00000270562, ENSG00000270598, ENSG00000270673, ENSG00000270775,
ENSG00000270808, ENSG00000270876, ENSG00000270993, ENSG00000271040, ENSG00000271064, ENSG00000271099, ENSG00000271119, ENSG00000271220, ENSG00000271335, ENSG00000271343, ENSG00000271350, ENSG00000271538, ENSG00000271741, ENSG00000271784, ENSG00000271857, ENSG00000271991, ENSG00000272086, ENSG00000272162, ENSG00000272195, ENSG00000272277, ENSG00000272282, ENSG00000272297, ENSG00000272410, ENSG00000272438, ENSG00000272455,
ENSG00000272524, ENSG00000272562, ENSG00000272645, ENSG00000272662, ENSG00000272677, ENSG00000272710, ENSG00000272752, ENSG00000272762, ENSG00000272896, ENSG00000272911, ENSG00000272916, ENSG00000272980, ENSG00000273004, ENSG00000273062, ENSG00000273084, ENSG00000273154, ENSG00000273179, ENSG00000273297, ENSG00000273432, ENSG00000273537, ENSG00000273674, ENSG00000273677, ENSG00000273750, ENSG00000273948, ENSG00000274269,
ENSG00000274430, ENSG00000274605, ENSG00000274748, ENSG00000274775, ENSG00000274798, ENSG00000274836, ENSG00000275038, ENSG00000275131, ENSG00000275312, ENSG00000275372, ENSG00000275395, ENSG00000275589, ENSG00000275693, ENSG00000276087, ENSG00000276100, ENSG00000276386, ENSG00000276771, ENSG00000276784, ENSG00000276991, ENSG00000277444, ENSG00000277511, ENSG00000277602, ENSG00000277715, ENSG00000277831, ENSG00000277916,
ENSG00000277922, ENSG00000278045, ENSG00000278388, ENSG00000278413, ENSG00000278572, ENSG00000278586, ENSG00000278813, ENSG00000278822, ENSG00000278842, ENSG00000278909, ENSG00000278941, ENSG00000278954, ENSG00000278964, ENSG00000278966, ENSG00000279040, ENSG00000279066, ENSG00000279126, ENSG00000279149, ENSG00000279161, ENSG00000279183, ENSG00000279198, ENSG00000279235, ENSG00000279253, ENSG00000279266, ENSG00000279281,
ENSG00000279299, ENSG00000279310, ENSG00000279322, ENSG00000279334, ENSG00000279336, ENSG00000279366, ENSG00000279370, ENSG00000279441, ENSG00000279443, ENSG00000279450, ENSG00000279453, ENSG00000279491, ENSG00000279520, ENSG00000279538, ENSG00000279539, ENSG00000279555, ENSG00000279631, ENSG00000279689, ENSG00000279707, ENSG00000279708, ENSG00000279771, ENSG00000279781, ENSG00000279799, ENSG00000279807, ENSG00000279821,
ENSG00000279827, ENSG00000279835, ENSG00000279859, ENSG00000279861, ENSG00000279901, ENSG00000279907, ENSG00000279919, ENSG00000279957, ENSG00000279959, ENSG00000279977, ENSG00000279992, ENSG00000280004, ENSG00000280032, ENSG00000280050, ENSG00000280069, ENSG00000280110, ENSG00000280137, ENSG00000280160, ENSG00000280177, ENSG00000280211, ENSG00000280229, ENSG00000280233, ENSG00000280311, ENSG00000280329, ENSG00000280331,
ENSG00000280354, ENSG00000280369, ENSG00000280376, ENSG00000280378, ENSG00000280404, ENSG00000280414, ENSG00000280429, ENSG00000280453, ENSG00000280603, ENSG00000280734, ENSG00000280817, ENSG00000280890, ENSG00000280893, ENSG00000280987, ENSG00000281273, ENSG00000281348, ENSG00000282432, ENSG00000282742, ENSG00000282996, ENSG00000283162, ENSG00000283189, ENSG00000283201, ENSG00000283208, ENSG00000283256, ENSG00000283352,
ENSG00000283485, ENSG00000283619, ENSG00000283620, ENSG00000283663, ENTPD1-AS1, ENTPD2, ENTPD4, ENTPD5, ENTPD6, ENTR1, ENTREP1, ENTREP2, ENTREP3, EOLA1, EOLA1-DT, EOLA2-DT, EP300, EP300-AS1, EP400, EPAS1, EPB41, EPB41L2, EPB41L3, EPB41L4B, EPC1,
EPCAM, EPCIP-AS1, EPG5, EPHA4, EPHB4, EPHX1, EPHX2, EPM2A-DT, EPN3, EPOR, EPS15L1, EPS8, EPS8L1, ERAL1, ERAP1, ERAP2, ERBB2, ERBB3, ERBIN, ERC1, ERCC1, ERCC6L2, ERCC6L2-AS1, ERCC8, ERF,
ERG, ERGIC1, ERI2, ERICH4, ERICH6, ERICH6-AS1, ERLIN1, ERLIN2, ERMARD, ERO1B, ERP44, ERV3-1, ERVK3-1, ESCO2, ESF1, ESPL1, ESR1, ESRRB, ESYT1, ETFA, ETFBKMT, ETFRF1, ETHE1, ETNK2, ETV1,
ETV4, ETV5, EVA1B, EVA1C, EVI2A, EVI5, EVL, EWSAT1, EWSR1, EXD1, EXD2, EXD3, EXO1, EXO5, EXOC1, EXOC1L, EXOC7, EXOG, EXOSC7, EXOSC9, EXT2, EXTL1, EXTL2, EXTL3-AS1, EYA2,
EYA3, EYA4, EZH1, EZH2, F11R, F2R, F2RL1, F5, F8, FAAP100, FAAP20, FABP1, FADS1, FADS2, FADS3, FAF1, FALEC, FAM107A, FAM107B, FAM110D, FAM120A, FAM120AOS, FAM120C, FAM131B, FAM131B-AS2,
FAM131C, FAM135A, FAM13A, FAM13B, FAM149B1, FAM149DP, FAM151B, FAM151B-DT, FAM161A, FAM161B, FAM168A, FAM168B, FAM169A, FAM169BP, FAM171A1, FAM174C, FAM184A, FAM186A, FAM199X, FAM20A, FAM217B, FAM218A, FAM221A, FAM222B, FAM227B,
FAM228B, FAM234A, FAM237B, FAM24B, FAM32A, FAM3C, FAM50A, FAM66B, FAM66C, FAM76B, FAM78A, FAM81A, FAM89A, FANCA, FANCB, FANCE, FANCG, FANK1, FARP1, FARP2, FARS2, FAS, FASN, FASTKD4, FASTKD5,
FAT1, FAU, FAXDC2, FBF1, FBH1, FBL, FBLIM1, FBN1, FBN1-DT, FBN2, FBN3, FBRS, FBRSL1, FBXL14, FBXL15, FBXL16, FBXL17, FBXL18, FBXL2, FBXL3, FBXL5, FBXL9P, FBXO10, FBXO11, FBXO16,
FBXO17, FBXO21, FBXO22, FBXO24, FBXO27, FBXO28, FBXO31, FBXO33, FBXO34, FBXO34-AS1, FBXO36, FBXO4, FBXO41, FBXO5, FBXO6, FBXO7, FBXO9, FBXW2, FBXW4, FCGRT, FCHO2, FCRLA, FDFT1, FDXACB1, FDXR,
FEM1A, FENDRR, FER, FER1L4, FER1L5, FER1L6-AS1, FERMT1, FERMT2, FEZF1, FGD1, FGD2, FGD4, FGD6, FGF13, FGF13-AS1, FGF18, FGF21, FGF22, FGFBP1, FGFBP3-AS1, FGFR1, FGFR1OP2, FGFR2, FGFR4, FGGY,
FGR, FHAD1, FHIP1B, FHIP2B, FHL2, FHL3, FHOD1, FHOD3, FICD, FIG4, FIGN, FIGNL2-DT, FIMP1, FIP1L1, FIRRE, FIRRM, FIS1, FITM2, FJX1, FKBP1B, FKBP7, FKBP8, FKBP9, FKBPL, FKTN,
FKTN-AS1, FLCN, FLG-AS1, FLI1, FLII, FLJ30679, FLJ38576, FLNC-AS1, FLT1, FLT3, FLT3LG, FLVCR1, FLVCR2, FLYWCH2, FMC1, FMC1-LUC7L2, FMN1, FMNL1, FMNL3, FNBP1, FNDC1-AS1, FNDC10, FNDC3B, FNDC5, FNTA,
FOSB, FOSL2, FOXA3, FOXB1, FOXC1, FOXC2, FOXD1, FOXD2, FOXD2-AS1, FOXF1, FOXF2, FOXJ3, FOXL1, FOXM1, FOXN4, FOXO1, FOXO3, FOXO4, FOXP1, FOXRED1, FOXRED2, FP565171.1, FRA10AC1, FRAS1, FRAT2,
FRG1HP, FRMD1, FRMD4A, FRMD4B, FRMD5, FRMD6, FRMPD2, FRMPD4, FRS2, FRS3, FRY, FRYL, FSAF1, FSCN1, FSCN3, FSD1, FSIP1, FSTL1, FTCD, FTH1, FTL, FTSJ1, FTSJ3, FTX, FUBP1,
FUBP3, FUCA1, FURIN, FUT1, FUT3, FUT4, FUT8, FUZ, FXYD1, FXYD2, FXYD3, FXYD4, FYN, FYTTD1, FZD1, FZD2, FZD7, FZD8, FZR1, G2E3, G3BP1, G3BP2, G6PC3, GAB1, GABARAPL1,
GABARAPL2, GABBR1, GABPA, GABRG3, GABRP, GADD45A, GADD45B, GAL3ST1, GAL3ST4, GALE, GALK2, GALNS, GALNT1, GALNT10, GALNT11, GALNT18, GALNT3, GALNT6, GALNT9, GALR2, GALT, GAMT, GAPDH, GAPDHS, GAPVD1,
GAREM1, GAREM2, GARIN5A, GARNL3, GAS1, GAS1RR, GAS2L1, GATA2, GATA3, GATA3-AS1, GATA4, GATAD2B, GATD1, GBA1, GBA1LP, GBX1, GBX2, GBX2-AS1, GCA, GCC2, GCDH, GCHFR, GCLC-AS1, GCN1, GCNT2,
GDAP1L1, GDAP2, GDE1, GDF15, GDF9, GDI1, GDPD2, GDPGP1, GEM, GET1, GET3, GET4, GFAP, GFER, GFI1, GFI1B, GFOD1, GFPT2, GFRA1, GFRA3, GFUS, GGA2, GGA3, GGCTP1, GGCX,
GGNBP2, GGT1, GGT5, GHDC, GHET1, GHR, GHRL, GIGYF1, GINS1, GINS2, GINS4, GIPC1, GIPR, GIT1, GJA1, GJB3, GJD3, GK5, GLB1, GLB1L3, GLCE, GLDC, GLE1, GLG1, GLIPR1L2,
GLIS2, GLO1, GLOD5, GLP2R, GLRA3, GLS, GLS2, GLT8D2, GLUD1, GLUD1P3, GLUL, GLYCTK, GLYR1, GM2A, GMDS, GMDS-DT, GMEB1, GMFB, GMNN, GMPR, GMPS, GNA12, GNA13, GNA15-DT, GNAI2,
GNAL, GNAO1, GNAQ, GNB2, GNB3, GNB5, GNE, GNG10, GNLY, GNPAT, GNPNAT1, GNRHR2, GOLGA5, GOLGA8B, GOLGB1, GON4L, GON7, GORAB, GORAB-AS1, GORASP2, GOSR1, GOSR2, GOT1-DT, GOT1L1, GOT2,
GPALPP1, GPANK1, GPAT3, GPATCH2, GPATCH4, GPATCH8, GPBP1L1, GPC2, GPD1, GPD2, GPER1, GPHA2, GPHN, GPHRA, GPHRB, GPI, GPKOW, GPN2-AS1, GPN3, GPNMB, GPR142, GPR146, GPR17, GPR176, GPR176-DT,
GPR183, GPR20, GPR32, GPR4, GPR63, GPRC5A, GPS2, GPSM2, GPT, GPX1, GPX4, GPX8, GRAMD1A, GRAMD1B, GRAMD1C, GRAMD2A, GRAMD2B, GRB2, GRB7, GRHL3, GRID2IP, GRIK4, GRIN3B, GRK3, GRK3-AS1,
GRK6, GRM2, GRM4, GRN, GRSF1, GSAP, GSDME, GSE1, GSE1-AS1, GSK3A, GSK3B, GSK3B-DT, GSN, GSR, GSS, GSTA4, GSTCD, GSTK1, GSTM3, GSX1, GTF2E2, GTF2H4, GTF2I, GTF2IRD1, GTF2IRD2B,
GTF3C1, GTF3C2, GTF3C2-AS2, GTF3C3, GTF3C4, GTF3C5, GTF3C6, GTPBP1, GTPBP3, GUCA1B, GUCD1, GUCY1B1, GUCY2C, GUF1, GUK1, GULP1, GUSB, GUSBP1, GUSBP2, GYS1, H1-3, H2AC17, H2AC20, H2AC21, H2AX,
H2BC15, H2BC21, H2BC5, H3-3A, H3-3B, H3C12, H3C5P, H3C9P, H3P25, H3P33, H4C5, H6PD, HACD1, HACE1, HADHA, HADHB, HAGH, HAND2-AS1, HAPLN1, HAPSTR1, HAPSTR2, HAR1B, HARBI1, HARS1, HAS3,
HAT1, HAUS4, HAUS5, HAUS5-DT, HAUS8, HAVCR2, HBP1, HBQ1, HBS1L, HCFC1, HCFC2, HCG15, HCG20, HCG25, HCG27, HCP5, HCRTR1, HDAC1, HDAC10, HDAC2, HDAC5, HDAC7, HDAC9, HDDC3, HDGFL2,
HDIP1, HDLBP, HEATR6, HEBP1, HEBP2, HECA, HECTD4, HECW2, HELZ, HEMK1, HERC3, HERC4, HERC6, HES4, HEXA, HEXA-AS1, HEXIM1, HEXIM2, HEY2, HGH1, HGS, HGSNAT, HIBADH, HIC1, HID1-AS1,
HIF1A, HIF1AN, HIF3A, HIGD2A, HINT1, HINT2, HINT3, HIP1R, HIPK1, HIPK1-AS1, HIPK3, HIRA, HJURP, HK1, HLA-C, HLA-DMA, HLA-DOA, HLA-DPA1, HLA-DQA1, HLA-DQB1, HLA-E, HLA-F, HLA-F-AS1, HLCS, HLCS-AS1,
HLX, HLX-AS1, HM13-IT1, HMBOX1, HMBS, HMCN1, HMG20A, HMG20B, HMGA1, HMGA2, HMGA2-AS1, HMGB1, HMGB3, HMGB3P22, HMGB3P29, HMGCL, HMGN1, HMGN3, HMOX1, HMOX2, HNF4G, HNRNPAB, HNRNPC, HNRNPD, HNRNPDL,
HNRNPF, HNRNPH1, HNRNPK, HNRNPL, HNRNPLL, HNRNPU, HNRNPUL1, HOMER1, HOMER3, HOMEZ, HOOK2, HOPX, HOTAIRM1, HOXA-AS3, HOXA10-AS, HOXA3, HOXA9, HOXB-AS1, HOXB-AS3, HOXB13, HOXB2, HOXB3, HOXB7, HOXC-AS2, HOXC4,
HOXC5, HOXD13, HOXD8, HPCA, HPS4, HPS6, HPX, HRAS, HRCT1, HRK, HROB, HS1BP3, HS3ST3B1, HS6ST3, HSBP1, HSBP1L1, HSCB, HSD11B1L, HSD17B1-AS1, HSD17B11, HSD17B14, HSD17B4, HSD17B6, HSDL2, HSF2BP,
HSF4, HSP90AA1, HSPA12A, HSPA2, HSPA4L, HSPA6, HSPA8P3, HSPB1, HSPB6, HSPBP1, HSPE1P27, HSPG2, HTR2B, HTR3A, HTR3B, HTR7P1, HUNK, HUS1, HYCC1, HYI, HYI-AS1, HYOU1, HYPK, IAH1, IBA57,
IBA57-DT, IBTK, ICA1L, ICAM4, ICMT, ICMT-DT, IDE, IDI1, IDNK, IDUA, IER5L, IFFO1, IFFO2, IFI30, IFI35, IFI44L, IFI6, IFIT5, IFITM3, IFNAR2, IFNL1, IFRD1, IFT122, IFT140, IFT20,
IFT22, IFT25, IFT27, IFT38, IFT81, IFT88, IGBP1, IGDCC3, IGDCC4, IGF1R, IGF2BP1, IGF2BP2, IGF2BP2-AS1, IGF2BP3, IGFBP4, IGFBP7-AS1, IGFL4, IGFLR1, IGHD2-8, IGLCOR22-2, IGLV1-40, IGLV3-21, IGLV4-69, IGLVI-68, IGLVV-66,
IGSF11, IGSF21, IGSF3, IGSF9B, IKBKB, IKBKE, IKZF3, IL12A-AS1, IL12B, IL12RB1, IL15RA, IL17B, IL17RA, IL33, IL34, IL4R, IL6R-AS1, IL6ST, ILF2, ILF3, ILRUN, IMMT, IMP3, IMP3P2, IMPA2,
IMPDH1, IMPDH2, INAFM1, ING1, ING5, INHA, INHBA, INHBB, INHBE, INKA2, INMT, INMT-MINDY4, INO80E, INPP4B, INPP5J, INPPL1, INSIG1, INSIG2, INTS10, INTS11, INTS12, INTS13, INTS2, INTS3, INTS6,
INTS6-AS1, INTS6L-AS1, INTS8, INTS9, IP6K1, IP6K2, IP6K3, IPO13, IPO4, IPO5, IPO8, IPO9, IQANK1, IQCE, IQCH, IQCH-AS1, IQCK, IQCM, IQCN, IQSEC1, IRAK1, IREB2, IRF2, IRF2-DT, IRF2BP1,
IRF6, IRF9, IRGQ, IRS1, IRX4, ISCA1, ISG15, ISG20, ISLR2, ISOC2, IST1, ISYNA1, ITFG2-AS1, ITGA10, ITGA2B, ITGA3, ITGA8, ITGAEP1, ITGAL, ITGAV, ITGB1, ITGB1-DT, ITGB2, ITGB3BP, ITGB5,
ITIH1, ITK, ITM2C, ITPK1, ITPKA, ITPKB-IT1, ITPKC, ITPR2, ITPRID2, ITPRIP, ITPRIPL2, ITSN1, ITSN2, IVD, IVNS1ABP, IZUMO4, JADE2, JAG1, JAGN1, JAK1, JAK2, JAKMIP2, JAKMIP2-AS1, JAM3, JMJD4,
JMJD6, JMJD8, JMY, JPT2, JPX, JTB-DT, JUN, JUND, KANK2, KANK3, KANSL1, KANSL1-AS1, KANSL2, KANSL3, KARS1, KASH5, KAT14, KAT2A, KAT2B, KAT5, KAT6A, KAT6B, KAT8, KATNA1, KATNB1,
KATNBL1, KATNIP, KAZALD1, KBTBD3, KCNA1, KCNA7, KCNAB2, KCNAB3, KCNB1, KCNB2, KCNC1, KCNH3, KCNH6, KCNH8, KCNIP2, KCNIP3, KCNJ11, KCNJ12, KCNJ4, KCNJ5-AS1, KCNJ6, KCNK1, KCNK12, KCNK13, KCNQ2,
KCNQ5, KCP, KCTD1, KCTD10, KCTD11, KCTD13, KCTD15, KCTD16, KCTD17, KCTD18, KCTD2, KCTD3, KCTD5, KCTD7, KCTD9, KDELR1, KDELR2, KDELR3, KDM1A, KDM2B, KDM3B, KDM4A, KDM4B, KDM5A, KDM5B,
KDM6B, KDM8, KDSR, KEAP1, KHDC3L, KHK, KHSRP, KIAA0319L, KIAA0513, KIAA0930, KIAA1143, KIAA1191, KIAA1217, KIAA1586, KIAA1671, KIAA2013P1, KIDINS220, KIF13A, KIF14, KIF15, KIF16B, KIF17, KIF18A, KIF1A, KIF1B,
KIF21A, KIF22, KIF23, KIF23-AS1, KIF25, KIF26B-AS1, KIF2A, KIF3A, KIF6, KIF9, KIFBP, KIFC1, KIFC2, KIFC3, KIRREL1, KIRREL3, KIRREL3-AS3, KISS1, KLC4, KLF10, KLF2, KLF2-DT, KLF3, KLF4, KLF5,
KLHDC10, KLHDC3, KLHDC4, KLHDC8B, KLHL10, KLHL11, KLHL12, KLHL20, KLHL21, KLHL24, KLHL25, KLHL28, KLHL35, KLHL42, KLHL5, KLHL9, KLK10, KLLN, KLRG2, KMT2A, KMT2B, KMT2E, KMT5B, KMT5C, KPNA4,
KPNA5, KPNA6, KPNB1, KPNB1-DT, KPTN, KRABD3, KRABD5, KREMEN2, KRIT1, KRT10-AS1, KRT18P17, KRT18P45, KRT18P5, KRT19, KRT222, KRT7, KRT7-AS, KRT8, KRT85, KRT8P12, KRT8P39, KRT9, KRTAP5-14P, KRTDAP, KSR1,
KSR2, KXD1, KYAT1, L34079.3, LAGE3, LAMA5, LAMB3, LAMC2, LAMP1, LAMP3, LAMTOR4, LAMTOR5, LAMTOR5-AS1, LANCL1, LANCL2, LAPTM4B, LARGE1-AS1, LARGE2, LARP1, LARP1B, LARP4, LARP6, LARS1, LASP1, LAT2,
LATS2, LAYN, LBHD1, LBR, LBX1-AS1, LBX2-AS1, LCA5L, LCIIAR, LCK, LCMT1, LCN12, LCN8, LCP1, LCTL, LDB1, LDHA, LDHB, LDLR, LDLRAP1, LEMD1, LENG8, LENG8-AS1, LETM2, LETMD1, LGALS1,
LGALS2, LGALS3, LGALS3BP, LGALS4, LGALS8, LGALS8-AS1, LGALS9, LGMN, LGR6, LHFPL2, LHFPL4, LHX1, LHX1-DT, LHX2, LIAT1, LIF-AS1, LIFR, LIFR-AS1, LIG1, LIG4, LIMA1, LIMCH1, LIMD1, LIMK1, LIMK2,
LIMS1, LIN54, LIN7B, LIN9, LINC00173, LINC00240, LINC00339, LINC00466, LINC00528, LINC00574, LINC00667, LINC00680, LINC00682, LINC00687, LINC00839, LINC00857, LINC00869, LINC00886, LINC00910, LINC00917, LINC00933, LINC00937, LINC01010, LINC01012, LINC01089,
LINC01115, LINC01134, LINC01144, LINC01273, LINC01275, LINC01411, LINC01460, LINC01484, LINC01535, LINC01547, LINC01549, LINC01567, LINC01569, LINC01585, LINC01586, LINC01600, LINC01605, LINC01607, LINC01634, LINC01637, LINC01648, LINC01686, LINC01730, LINC01778, LINC01779,
LINC01800, LINC01816, LINC01844, LINC02018, LINC02026, LINC02044, LINC02175, LINC02236, LINC02243, LINC02247, LINC02288, LINC02289, LINC02324, LINC02363, LINC02412, LINC02453, LINC02499, LINC02541, LINC02593, LINC02639, LINC02643, LINC02709, LINC02724, LINC02777, LINC02809,
LINC02833, LINC02846, LINC02870, LINC02901, LINC02908, LINC02955, LINC02980, LINC02982, LINC03014, LINC03015, LINC03050, LINC03057, LINC03065, LINC03143, LINC03235, LINGO1, LINGO3, LIPG, LITAF, LLGL2, LMAN1, LMAN1L, LMAN2, LMBRD1, LMNA,
LMNB1, LMNB1-DT, LMNB2, LMNTD1, LMO4, LMO7, LMO7-AS1, LMX1B-DT, LNCTAM34A, LNPEP, LNPK, LOC100130612, LOC100287808, LOC100289230, LOC100420020, LOC100422418, LOC101926907, LOC101926948, LOC101926964, LOC101927164, LOC101927259, LOC101927269, LOC101927572, LOC101927896, LOC101927993,
LOC101928796, LOC101929270, LOC101929408, LOC101929566, LOC101929609, LOC101929657, LOC102723896, LOC102724624, LOC105369329, LOC105369728, LOC105370047, LOC105370103, LOC105370941, LOC105371824, LOC105372253, LOC105372480, LOC105372558, LOC105372725, LOC105372969, LOC105373888, LOC105374971, LOC105375344, LOC105376805, LOC105378482, LOC105379230,
LOC107984010, LOC107985792, LOC107986453, LOC112268270, LOC122455340, LOC124900192, LOC124900208, LOC124900224, LOC124900275, LOC124900339, LOC124900372, LOC124900375, LOC124900406, LOC124900421, LOC124900428, LOC124900453, LOC124900473, LOC124900531, LOC124900559, LOC124901196, LOC124901355, LOC124901861, LOC124902280, LOC124902567, LOC124902568,
LOC124902694, LOC124902709, LOC124902860, LOC124903094, LOC124903416, LOC124903629, LOC124903750, LOC124903931, LOC124904411, LOC124904522, LOC124904686, LOC124904695, LOC124904721, LOC124904802, LOC124904917, LOC124905134, LOC124906892, LOC124909376, LOC127814295, LOC153910, LOC283038, LOC339666, LOC646828, LOC729732, LOC730668,
LONP2, LONRF2, LOXL1, LOXL1-AS1, LOXL2, LOXL3, LPAR1, LPCAT3, LPCAT4, LPIN2, LPIN3, LPP, LRBA, LRBA-AS1, LRFN3, LRIG1, LRIG2, LRIG3, LRIG3-DT, LRP11, LRP3, LRP4, LRP6, LRR1, LRRC10B,
LRRC20, LRRC23, LRRC34, LRRC37A11P, LRRC37A17P, LRRC37A3, LRRC37B, LRRC3C, LRRC40, LRRC41, LRRC42, LRRC49, LRRC4B, LRRC59, LRRC63, LRRC71, LRRC74B, LRRC75B, LRRC8B, LRRC8D, LRRC8E, LRRD1, LRRK2, LRSAM1, LRWD1,
LSG1, LSM10, LSM14B, LSM3, LSM4, LSM5, LSM8, LSMEM1, LSS, LTA4H, LTBP1, LTBP3, LTBP4, LTN1, LUC7L, LUC7L2, LUC7L3, LUZP1, LY6G5C, LY6S-AS1, LYL1, LYNX1, LYPD1, LYPD5, LYRM4,
LYRM9, LYSMD2, LYSMD3, LZIC, LZTS2, LZTS3, MACF1, MACIR, MACROH2A1, MAD1L1, MAD2L1BP, MADD-AS1, MAEA, MAF1, MAFK, MAFTRR, MAG, MAGI1, MAGI2, MAGI2-AS3, MAGI3, MAGT1, MAHAC, MAK, MAK16,
MALL, MAML2, MAML3, MAN1A1, MAN2A2, MAN2B1, MAN2C1, MANEA, MANEAL, MANSC1, MANSC4, MAP1A, MAP1B, MAP1LC3B, MAP1LC3B2, MAP2, MAP2K1, MAP2K2, MAP2K3, MAP2K5, MAP2K6, MAP2K7, MAP3K10, MAP3K11, MAP3K14,
MAP3K20, MAP3K4, MAP3K4-AS1, MAP3K5, MAP3K6, MAP3K8, MAP3K9, MAP3K9-DT, MAP4, MAP4K1, MAP6, MAP7, MAP7D3, MAPK11, MAPK14, MAPK1IP1L, MAPK3, MAPK8IP3, MAPK9, MAPK9-DT, MAPKAPK3, MAPKAPK5, MAPKAPK5-AS1, MAPKBP1, MAPRE1,
MAPT, MARCHF10, MARCHF10-AS1, MARCHF10-DT, MARCHF2, MARCHF6, MARCHF7, MARCHF8, MARK2P10, MARK2P13, MARK3, MARK4, MARS1, MARVELD2, MASP2, MAST1, MAST2, MAST3, MAST4, MASTL, MAT2A, MATCAP1, MATCAP2, MATK, MATR3,
MAVS, MBD1, MBD3, MBD3L1, MBD6, MBIP, MBL1P, MBLAC1, MBLAC2, MBNL1, MBTD1, MBTPS1, MC5R, MCC, MCEMP1, MCF2L, MCFD2, MCL1, MCM10, MCM3, MCM3AP-AS1, MCM4, MCM7, MCM9, MCMBP,
MCOLN1, MCOLN2, MCOLN3, MCRIP2, MCTP1, MCTP2, MCU, MDC1, MDFIC, MDGA1, MDH1, MDM2, MDM4, MDS2, ME2, MEA1, MEAK7, MECOM, MECP2, MED1, MED11, MED12, MED12L, MED13, MED14,
MED16, MED17, MED18, MED21, MED22, MED23, MED24, MED25, MED26, MED30, MED31, MED4, MED7, MEF2A, MEF2C, MEF2C-AS1, MEF2D, MEGF10, MEGF8, MELK, MELTF, MELTF-AS1, MEN1, MEPCE, MESD,
MESP2, METAP2, Metazoa_SRP, METRN, METRNL, METTL1, METTL13, METTL15, METTL18, METTL21A, METTL21EP, METTL23, METTL25, METTL27, METTL3, METTL8, METTL9, MEX3B, MEX3C, MFAP4, MFN1, MFN2, MFNG, MFRP, MFSD1,
MFSD11, MFSD6, MFSD8, MGARP, MGAT1, MGAT4B, MGAT4D, MGME1, MGRN1, MGST2, MGST3, MHENCR, MIA, MIA2, MIA2-AS1, MIA3, MIATNB, MIB1, MICA, MICAL3, MICALL1, MICB, MICOS13, MICU1, MICU2,
MIDN, MIEF1, MIEF2, MIER1, MIER3, MIF, MIIP, MINCR, MINDY1, MINK1, MINPP1, MIP, MIPOL1, MIR1238, MIR1244-3, MIR129-2, MIR1293, MIR130AHG, MIR142HG, MIR1587, MIR181A2HG, MIR193B, MIR193BHG, MIR1976, MIR200CHG,
MIR2117HG, MIR23A, MIR27A, MIR3074, MIR3124, MIR3155B, MIR3188, MIR3197, MIR3199-2, MIR3202-1, MIR320A, MIR339, MIR34AHG, MIR34B, MIR3616, MIR3667HG, MIR3681HG, MIR3908, MIR3912, MIR3936HG, MIR4255, MIR4257, MIR4280, MIR4288, MIR4289,
MIR4306, MIR4308, MIR4325, MIR4425, MIR4429, MIR4434, MIR4487, MIR4505, MIR4515, MIR4519, MIR454, MIR4633, MIR4674, MIR4692, MIR4710, MIR4714, MIR4716, MIR4727, MIR4733, MIR4746, MIR4779, MIR4999, MIR5093, MIR548AW, MIR5585,
MIR5588, MIR5684, MIR5695, MIR5696, MIR5702, MIR5708, MIR589, MIR6070, MIR6071, MIR608, MIR6088, MIR616, MIR638, MIR6512, MIR6722, MIR6728, MIR6747, MIR6753, MIR6821, MIR6853, MIR6881, MIR7-3, MIR7-3HG, MIR7150, MIR762HG,
MIR766, MIR7854, MIR7973-1, MIR8055, MIR8066, MIR8078, MIR9-1HG, MIR9-3HG, MIR99AHG, MIRLET7I, MIRLET7IHG, MIS12, MIS18A, MIS18A-AS1, MIS18BP1, MISFA, MKLN1, MKLN1-AS, MKNK1, MKNK2, MKRN1, MKRN2OS, MKRN3, MLEC, MLF1,
MLF1-DT, MLF2, MLH3, MLLT1, MLLT10, MLLT11, MLST8, MLXIPL, MLYCD, MME, MMEL1, MMP17, MMP19, MMP23B, MMP24OS, MMP25, MMP9, MMRN2, MMS19, MN1, MNMIP1, MNT, MNX1, MOB1A, MOB3C,
MOCOS, MOCS1, MOK, MORC2, MORC3, MORF4L1, MORF4L2, MORN1, MORN4, MOSPD1, MOSPD2, MOSPD3, MOXD1, MPDU1-AS1, MPG, MPHOSPH10P1, MPHOSPH9, MPI, MPIG6B, MPND, MPP1, MPP2, MPP3, MPPE1, MPRIP,
MPV17, MPV17L2, MPZL1, MPZL2, MREG, MRGBP, MRM1, MRM2, MROH8, MRPL11, MRPL19, MRPL2, MRPL20, MRPL20-AS1, MRPL34, MRPL36, MRPL38, MRPL4, MRPL40, MRPL42, MRPL44, MRPL45, MRPL50, MRPL52, MRPL53,
MRPL55, MRPL58, MRPS10, MRPS12, MRPS18C, MRPS2, MRPS21, MRPS25, MRPS27, MRPS31, MRPS31P5, MRPS5, MRTFA, MRTFB, MS4A8, MSANTD2, MSANTD2-AS1, MSC, MSC-AS1, MSH3, MSI2, MSL2, MSRA, MSRB1, MSRB3,
MST1, MT-TA, MT-TC, MT-TH, MT-TL2, MT-TN, MT-TS2, MT-TY, MT3, MTA1, MTA3, MTARC1, MTCL1, MTCO3P12, MTCO3P46, MTCYBP14, MTCYBP21, MTERF2, MTERF4, MTF2, MTFMT, MTG1, MTHFD1L, MTHFD2, MTHFR,
MTHFSD, MTIF2, MTMR1, MTMR12, MTMR14, MTMR2, MTMR3, MTMR4, MTMR9, MTNAP1, MTND3P25, MTND4LP30, MTND5P11, MTND6P21, MTNR1A, MTPN, MTRES1, MTRES1P1, MTRF1, MTRF1L, MTRFR, MTUS1, MTUS1-DT, MTX1, MTX2,
MTX3, MUC13, MUCL3, MUL1, MUS81, MUTYH, MVB12A, MVD, MVK, MVP, MXD1, MXI1, MXRA7, MYADM, MYBL1, MYBPHL, MYCBP2, MYCBPAP, MYCL, MYD88, MYG1, MYH10, MYH14, MYH16, MYH7B,
MYH9, MYH9-DT, MYL10, MYL11, MYL2, MYL3, MYLIP, MYLK3, MYO15A, MYO15B, MYO18A, MYO19, MYO1A, MYO1B, MYO1B-AS1, MYO1C, MYO1D, MYO5A, MYO5B, MYO5C, MYO9A, MYO9A-AS1, MYO9B, MYOM1, MYOM2,
MYRF, MYSM1, MZT1, N4BP1, N4BP2L1, N4BP2L2, NAA15, NAA20, NAA25, NAA30, NAA60, NAALAD2, NAALADL1, NAB2, NABP2, NACC1, NADK2, NAE1, NAGA, NAGLU, NALT1, NANOS1, NANOS2, NANS, NAP1L1,
NAPA, NAPEPLD, NAPG, NAPRT, NARF, NARF-AS2, NARS2, NAT14, NAT9, NAV1, NAV2, NAV2-AS4, NBEA, NBEAL1, NBEAL2, NBN, NBPF1, NBPF12, NBPF19, NBPF25P, NBPF3, NBR1, NBR2, NCALD, NCAM1,
NCAM1-AS2, NCAPD3, NCAPG, NCAPG2, NCBP2, NCBP2AS2, NCDN, NCF2, NCF4, NCK1, NCK1-DT, NCKAP1, NCKAP5-AS2, NCKAP5L, NCOA1, NCOA2, NCOA4, NCOA7, NCOR2, NCR3, NCS1, NCSTN, NDE1, NDEL1, NDFIP2,
NDFIP2-AS1, NDRG2, NDRG4, NDST1, NDST2, NDUFA12, NDUFA5P3, NDUFAF1, NDUFAF2, NDUFAF3, NDUFAF4, NDUFAF6, NDUFB10, NDUFB2, NDUFB2-AS1, NDUFB7, NDUFB8P1, NDUFC1, NDUFC2, NDUFC2-KCTD14, NDUFS1, NDUFS5, NDUFS6, NDUFS7, NDUFS8,
NDUFV1, NDUFV1-DT, NDUFV2, NDUFV2-AS1, NEAT1, NEB, NECAP2, NECTIN2, NEDD1, NEDD4L, NEDD8, NEIL1, NEIL2, NEK4, NEK6, NEK7, NEK8, NEK9, NELFA, NELL2, NEMF, NEMP1, NEMP2, NEMP2-DT, NEO1,
NES, NEU1, NEURL1, NEUROD2, NEUROG2, NEXN, NF1, NF2, NFATC1, NFATC3, NFATC4, NFE2, NFE2L1, NFE2L1-DT, NFIA, NFIX, NFKB2, NFKBIA, NFKBID, NFKBIL1, NFKBIZ, NFYA, NFYC, NGLY1, NHEJ1,
NHLRC2, NHLRC4, NHP2, NHS, NHSL1, NHSL3, NIBAN3, NICN1, NID2, NIF3L1, NIFKP5, NINL, NIPA1, NIPAL1, NIPAL2, NIPAL3, NIPSNAP2, NIT2, NKAIN4, NKAP, NKAPP1, NKIRAS1, NKIRAS2, NKPD1, NKTR,
NKX2-1, NKX6-2, NLGN1, NLN, NLRC3, NLRC5, NLRX1, NMB, NME2, NME3, NME4, NME5, NME6, NME9, NMNAT1, NMRAL1, NMRK2, NMT1, NMT2, NMUR1, NNT, NOAZFP, NOB1, NOC2L, NOC3L,
NOL11, NOL12, NOL3, NOL4, NOL4L, NOL6, NOL7, NOL9, NOLC1, NOMO1, NOMO3, NOP16, NOP2, NOP53, NOP58, NOS2, NOS3, NOSIP, NOSTRIN, NOTCH1, NOTCH2, NOXO1, NPB, NPC1, NPHP3,
NPHP3-AS1, NPHP4, NPHS1, NPLOC4, NPM1, NPM2, NPR3, NPTN, NPW, NR1D2, NR1H2, NR1H3, NR2C2, NR2F1, NR2F2, NR2F6, NR3C1, NR3C2, NR4A1, NR4A2, NR4A3, NR5A1, NRARP, NRBF2, NRCAM,
NRDC, NREP, NRF1, NRG2, NRN1, NRN1L, NRP1, NRP2, NRSN2, NRSN2-AS1, NRTN, NRXN2, NSA2, NSD2, NSD3, NSG1, NSL1, NSMCE4A, NSUN4, NSUN6, NT5C3B, NT5DC1, NT5DC2, NT5M, NTAN1
